Adenocarcinoma
Homo sapiens, Harmonizome dataset DISEASES Experimental Gene-Disease Association Evidence Scores 2025

A type of carcinoma derived from glandular tissue or in which tumor cells form recognizable glandular structures.. A malignant epithelial tumor with a glandular organization. (Experimental Factor Ontology, EFO_0000228)

Set type: disease
Association: gene-disease associations by integrating evidence from experimental studies
Measurement: genetic association by data aggregation from genome-wide association and other genetic association studies

Genes (200):
TERT, SLC6A18, CLPTM1L, SLC6A19, CHRNB4, CHRNA5, CHRNA3, HYKK, PSMA4, TPRG1, TP63, ADAMTS7, GALK2, SLC6A3, EVX2, HOXD13, HOXD8, HOXD9, HOXD4, HOXD10, HOXD1, MTX2, HOXD3, HOXD12, HOXD11,
N4BP2L2, N4BP2L1, FRY, BRCA2, ZAR1L, IREB2, FOXP4, BTNL2, TSBP1, HLA-DRA, COPS2, MORF4L1, LRRIQ4, MYNN, LRRC31, ACTRT3, LRRC34, CHEK2, TTC28, HSCB, XBP1, CCDC117, C17orf58, BPTF, PSD4,
IL1RN, PAX8, COMP, CRTC1, CRLF1, TMEM59L, KLHL26, PRRC2A, C6orf47, ABHD16A, MPIG6B, LY6G5B, GPANK1, LTA, MSH5, DDAH2, LTB, NFKBIL1, LY6G6F, LY6G6C, CSNK2B, LY6G5C, BAG6, TNF, APOM,
CLIC1, AIF1, LY6G6D, NCR3, LST1, FOXP1, CFTR, MRPS22, PRR23C, VTI1A, MPZL3, SCN2B, JAML, CD3E, MPZL2, NRG1, ZDHHC11B, TPPP, CEP72, FAM227B, GDF7, LDAH, HS1BP3, DTWD1, FGF7,
SCN4B, BAZ1A, IFNL1, POLR2M, GMFG, ALDH1A2, PAK4, IFNL2, IFNL3, LRFN1, MSRA, SYCN, AQP9, NCCRP1, CTTNBP2, PTPDC1, BARX1, DMRTA1, ACVRL1, ACVR1B, NR4A1, ANKRD33, KHDRBS2, DDX52, HNF1B,
GATA4, BLK, RALY, EIF2S2, WNT2, ASZ1, CD3D, CD3G, AK5, HLA-DOA, COL11A2, HLA-DPB1, HLA-DPA1, OR14J1, MAS1L, OR5V1, OR11A1, OR2H1, OR10C1, OR12D2, OR12D3, PKLR, HCN3, CLK2, TRIM46,
SLC50A1, EFNA1, MUC1, DPM3, THBS3, KRTCAP2, FDPS, SCAMP3, MTX1, EGLN2, MIA, CYP2A6, RAB4B, CYP2A7, SNRPA, MTAP, SPRED2, ACTR2, TDRD7, NCBP1, TSTD2, TMOD1, CDKN2B, CDKN2A, CTSH,
RASGRF1, EGFR, SECISBP2L, DNAJB4, FUBP1, GIPC2, NEXN, STN1, SLK, SH3PXD2A, ASIP, AHCY, EIF2B5, DVL3, ABCC5, HTR3C, HTR3D, HTR3E, TRIM27, AQP3, NFX1, AQP7, NOL6, GAP43, ATP8B4
